Organism: Homo sapiens
Source: ChEA3, Enrichr query co-occurrence library
Content: the 300 genes that most often appear with the factor in gene lists submitted for enrichment analysis

Co-occurring genes (299):
EGR1, NCOA3, CTDSP2, KLHL24, TXNIP, BHLHE40, COLEC11, PDPK1, TMEM106B, ARHGAP5, ATRX, PXDN, TTC14, PHIP, TRAF3, TCF7L2, ITM2C, HNRNPU, SOX4, LRIG1, NR3C1, CCNG2, PRNP, PCMTD1, HOOK1,
TIA1, KLF6, RB1CC1, DDR2, NREP, SMIM29, PIK3R1, ZNF292, SELENOP, TTC3, ZNF148, CHD9, HBP1, SLC38A2, FEM1C, SAMD9L, ARRDC3, CHD6, PCMTD2, BTG2, JUN, FOS, DUSP12, EEA1, ZBTB41,
PIGU, NFIB, RFX7, PGM2L1, RO60, EPRS1, DNAJB4, FZD9, CREBRF, NIPBL, ANKRD12, HOOK2, LCOR, DLEC1, ZFP62, PKN1, AURKB, HLTF, JMJD1C, LUC7L3, CREB1, MBD1, POLR1G, MARCKS, OXR1,
TSC22D3, ZMAT3, PRKACB, BCLAF1, SKIL, SGK1, CCNG1, TSC22D1, EDEM3, DDIT4, G2E3, ATP1B1, NFIA, OGT, LIFR, MBNL1, SMC2, ARID4B, SLC39A10, SH3BGRL, FAR1, ID2, ZMYM2, VIM, ROCK2,
BBX, ZBTB20, SESN1, TAOK1, NAP1L1, POLR1B, HOOK3, ERBIN, IL6ST, HSP90AA1, ETNK1, STAG2, CCDC88A, GNPDA1, SPARC, DMTF1, CLK4, SMC4, ID3, DPYSL2, HMGCS1, SMARCAD1, PTEN, SERPINB8, HSPH1,
FADS1, CD2AP, ADD3, CBX5, DNPEP, PGAP1, SPRED1, CITED2, DUSP6, DST, ZFP30, ARID5B, ITGAV, ABCA1, MSMO1, BRWD1, ATM, GJA1, TMPO, EFNA2, PDCD4, CFLAR, NKTR, FNDC3A, CCND2,
CCND1, BTG1, RHOB, SLC38A1, KDM5B, ZNF566, MAP1B, IVNS1ABP, ARF4, THBS1, MINDY2, OSBPL8, FN1, ZFP36, ALCAM, ZEB2, TRIB2, RGS2, SERINC1, BMPR2, GBP2, PLPP3, KLHL9, CDK6, SOCS2,
ZNF91, PSD3, NFAT5, IDH1, PTBP2, TGFBR1, ZNF638, VEGFA, ZKSCAN1, QSER1, SMARCA5, TRPS1, CD55, PGF, VCAN, BAZ2B, NAMPT, MBNL2, DAB2, DPY19L4, UGCG, ZFP36L1, F2R, GMFB, MATR3,
CDKN1A, DDOST, PHF6, MALAT1, CDC50A, CD47, CASP8AP2, BIRC3, BNIP3L, XPO1, INSL6, FNBP1L, PSIP1, USP9X, RASA1, DDX17, ATF3, HIF1A, ESCO1, STAT1, TOP2B, TPM1, MDM2, BCL11A, NFKBIA,
CELSR1, MYC, CALD1, NR1D2, TRIP11, BMPR1A, ZHX1, NABP1, GLUL, PNISR, IGF2BP3, EPM2AIP1, UGP2, ENC1, MIER3, FANCA, HSPA5, SESN3, XIAP, MED13, PNPLA8, KIF5B, SLC40A1, UBLCP1, GRN,
RBM39, ITGA6, CISD2, RAB8B, CHORDC1, WSB1, ANXA1, CCN2, NEK7, MRTFA, USP47, TOB1, ARID2, AZIN1, ABLIM1, ZNF302, RND3, XBP1P1, ARL5B, PRKCSH, SEC62, SLC2A3, MLF2, IREB2, KITLG,
ROCK1, VPS13A, PTP4A3, PLPPR3, AKAP9, ZBTB33, MAGED1, PJA2, ARHGAP12, HHAT, CNN3, KRCC1, MGST1, ARRDC4, THOC2, SLC4A7, PHF20L1, POLR2D, CXCR4, KLF4, EFNB2, ADAMTS1, SLC12A2, ZNF529

Transcription factor: ZNF260 (zinc finger protein 260)
